Gene list: MP_DECREASED_MEAN_CORPUSCULAR_VOLUME
Species: Mus musculus
Database: MSigDB 2026.2.Mm, Mammalian Phenotype Ontology
Description: less than the average amount of space occupied by each red blood cell, calculated from the hematocrit and red cell count, in erythrocyte indices
Exact source: MP:0002591

Members (247):
Aadacl4, Abcc2, Abcg5, Abcg8, Aco1, Acot2, Acta2, Adam5, Add1, Add2, Adgrf5, Adgrl4, Ahsp, Aldh3a2, Anapc7, Ank1, Ankrd13c, Ap2a1, Aplp2, Arl6ip1, Asah1, Aspg, Aspn, Asxl2, Atl2,
Atp13a3, Atp4a, Atp6v1b2, Atp8b1, Bag1, Bex6, Blvra, Bnip3l, Bola2, Brat1, Btf3, C2cd5, C9orf72, Cab39l, Cand1, Capza1, Carhsp1, Ccdc59, Cd276, Cep43, Clcnkb, Cldn13, Clptm1, Col11a2, Col4a5,
Colgalt2, Cp, Cpox, Crlf3, Ctsm, Cuedc1, Cybb, D16Ertd472e, Dbn1, Ddx17, Dhx15, Diaph3, Dkk1, Dlec1, Dmtn, Dnai2, Dnaja4, Dnajc13, Dnajc7, Egfem1, Ehf, Eid2b, Eif2b5, Epb41, Epb42,
Erfe, Exoc6, F2, Fam135a, Fam24b, Fbxo10, Fbxo36, Fbxo5, Fcer1g, Fech, Fgg, Fkbp10, Fkbp4, Fosb, Gak, Gde1, Gimap6, Gkn2, Glra2, Gna11, Gpatch4, Gpn1, Gpr146, Gt(ROSA)26Sor, Gtpbp10,
Gzf1, Hagh, Hba-a1, Hemgn, Heph, Hmbs, Hmgb3, Hmox1, Hsd17b1, Idh2, Il2ra, Ints3, Ints8, Ireb2, Itch, Jak1, Jak2, Katnal1, Kcne2, Kctd1, Kdm5c, Kit, Klhl5, Lhcgr, Limk1,
Lyplal1, Mccc2, Mcmbp, Mdk, Me2, Med25, Mgst3, Mir144, Mir451a, Mlx, Mon1b, Mtmr3, Myd88, Nckap1l, Necap2, Nelfcd, Nemp1, Nmt1, Nsun2, Ntaq1, Ntf5, Osbpl6, P2rx4, Pacsin2, Paip1,
Pamr1, Pcdhb10, Pim1, Plac9, Plekhf2, Ppfibp1, Ppp1r15a, Ppp1r15b, Ppp2r2b, Prg4, Prkab1, Prkag1, Prpf38a, Prpf39, Ptgis, Ptp4a2, Pygm, R3hcc1l, Rab10, Rab11a, Rab11b, Rab3il1, Rab5a, Rcc2, Rev3l,
Rgl1, Rhbdf1, Rhd, Rlim, Rnaseh2a, Rnf10, Rnf123, Rrbp1, Runx1, Rusc1, Scarb2, Septin14, Septin8, Setd6, Slc11a2, Slc15a3, Slc17a4, Slc25a33, Slc27a3, Slc3a1, Slc40a1, Slc4a1, Slfn14, Smarce1, Spred2,
Spta1, Sptb, Srprb, St7, Stat1, Steap3, Stradb, Stx2, Susd1, Syne2, Tal1, Tbc1d9b, Tcim, Tdp1, Tenm1, Tent5c, Tex2, Tfrc, Tmcc2, Tmem9b, Tmprss6, Tpcn1, Trf, Trpm6, Trub1,
Tsc22d2, Tspan32, Ttc7, Ttyh3, Txnl1, Ubac1, Usp2, Utp18, Wars1, Wdr38, Wdr41, Wwtr1, Xrcc3, Zc3h7a, Zcchc2, Zfp207, Zfp36, Zfp532, Zfp612, Zfp641, Zfp644, Zswim1
